STRBP (Homo sapiens): relations recorded in curated interaction databases

STRBP interacts with ABT1 (BioGRID) [PMID 33961781]; ADAR (BioGRID) [PMID 32433965]; ADARB1 (IntAct/BioGRID) [PMID 24778252, 32296183, 32433965, 33961781]; AIM2 (IntAct/BioGRID) [PMID 25665578]; AKR7L (BioGRID) [PMID 33961781]; ANLN (BioGRID) [PMID 31586073]; APEX1 (BioGRID) [PMID 34079125]; APOBEC3C (BioGRID) [PMID 33961781]; APOBEC3D (IntAct/BioGRID) [PMID 28514442, 33961781]; ARNT (IntAct/BioGRID) [PMID 21988832]; ASF1A (BioGRID) [PMID 34079125]; ATF1 (BioGRID) [PMID 29884807]; AURKAIP1 (IntAct/BioGRID) [PMID 28514442, 29568061, 33961781]; BAG5 (BioGRID) [PMID 35831314]; BCAR1 (BioGRID) [PMID 33001583]; BET1 (IntAct/BioGRID) [PMID 29568061]; BMI1 (BioGRID) [PMID 24457600]; BRD7 (BioGRID) [PMID 30940648]; CAMK2G (IntAct/BioGRID) [PMID 32296183]; CAND1 (IntAct/BioGRID) [PMID 21145461]; CBX6 (BioGRID) [PMID 33961781]; CCL3 (BioGRID) [PMID 33961781]; CD247 (IntAct) [PMID 24502978]; CDX1 (IntAct/BioGRID) [PMID 28514442]; CELF1 (BioGRID) [PMID 29395067].
STRBP interacts with CFTR (IntAct/BioGRID) [PMID 26618866]; CHD3 (BioGRID) [PMID 28977666]; CHD4 (BioGRID) [PMID 28977666]; CHMP4B (BioGRID) [PMID 31586073]; CHMP4C (BioGRID) [PMID 31586073]; CIT (BioGRID) [PMID 31586073]; COPS5 (IntAct/BioGRID) [PMID 21145461]; CPEB1 (IntAct/BioGRID) [PMID 35140242]; CRP (IntAct/BioGRID) [PMID 28514442]; CTCFL (BioGRID) [PMID 33961781]; CUL1 (IntAct/BioGRID) [PMID 21145461]; CUL3 (IntAct/BioGRID) [PMID 21145461]; CUL4B (BioGRID) [PMID 28225217]; CXCL9 (BioGRID) [PMID 33961781]; DAB1 (IntAct/BioGRID) [PMID 25416956, 31515488]; DCUN1D1 (IntAct/BioGRID) [PMID 21145461]; DDA1 (BioGRID) [PMID 37689310]; DDRGK1 (BioGRID) [PMID 32807901]; DDX21 (BioGRID) [PMID 35271311]; DHX9 (BioGRID) [PMID 35271311]; DICER1 (IntAct/BioGRID) [PMID 28514442, 33961781]; EED (BioGRID) [PMID 24457600]; EIF2AK2 (IntAct/BioGRID) [PMID 32707033]; ELAVL1 (BioGRID) [PMID 29395067]; ELAVL2 (IntAct/BioGRID) [PMID 28514442, 33961781].
STRBP interacts with EP300 (BioGRID) [PMID 33742100]; ESR2 (BioGRID) [PMID 29509190]; FAM120A (BioGRID) [PMID 33961781]; FBL (IntAct/BioGRID) [PMID 29568061]; FGF11 (BioGRID) [PMID 28027390]; FGF8 (IntAct/BioGRID) [PMID 28514442, 33961781]; FGFBP1 (BioGRID) [PMID 33961781]; FKBP10 (BioGRID) [PMID 35831314]; FLT1 (IntAct/BioGRID) [PMID 35384245]; FLT3 (IntAct/BioGRID) [PMID 35384245]; FLT4 (IntAct/BioGRID) [PMID 35384245]; FOXF1 (IntAct/BioGRID) [PMID 25609649]; FOXL1 (IntAct/BioGRID) [PMID 25609649]; FUS (BioGRID) [PMID 29884807]; GABARAPL2 (IntAct) [PMID 20562859]; GLDC (BioGRID) [PMID 34244482]; GNL2 (BioGRID) [PMID 33961781]; H1-2 (IntAct/BioGRID) [PMID 30021884]; H2AC4 (IntAct/BioGRID) [PMID 30021884]; H2AC8 (IntAct/BioGRID) [PMID 30021884]; HDLBP (BioGRID) [PMID 36244648]; HMGXB4 (IntAct/BioGRID) [PMID 32296183]; HNRNPA1 (IntAct/BioGRID) [PMID 26186194, 28514442, 34079125]; HNRNPC (BioGRID) [PMID 33961781, 35271311]; HNRNPCL2 (BioGRID) [PMID 33961781].
STRBP interacts with HNRNPD (BioGRID) [PMID 35271311]; HNRNPH1 (BioGRID) [PMID 35271311]; HNRNPL (BioGRID) [PMID 35271311]; HNRNPR (IntAct/BioGRID) [PMID 28514442, 33961781]; HNRNPU (BioGRID) [PMID 33961781]; HNRNPUL2 (BioGRID) [PMID 33961781]; HOMER3 (BioGRID) [PMID 35831314]; HTRA2 (IntAct/BioGRID) [PMID 31617661]; IGF2BP1 (BioGRID) [PMID 35271311]; ILF2 (IntAct/BioGRID) [PMID 26186194, 28514442, 33961781, 35831314]; ILF3 (BioGRID) [PMID 29395067, 33961781, 35271311]; KIF14 (BioGRID) [PMID 31586073]; KIF23 (BioGRID) [PMID 31586073]; KLHL20 (BioGRID) [PMID 33961781]; KLK6 (IntAct/BioGRID) [PMID 28514442]; KPNA1 (BioGRID) [PMID 33961781]; LARP1 (IntAct/BioGRID) [PMID 28514442]; LARP4B (BioGRID) [PMID 33961781]; LARP7 (BioGRID) [PMID 29845934]; LIN28A (IntAct/BioGRID) [PMID 24778252, 34816099]; LIN28B (BioGRID) [PMID 33961781]; LLPH (BioGRID) [PMID 33961781]; LRRK2 (BioGRID) [PMID 19001729]; MAFB (BioGRID) [PMID 31822558]; MAGEB2 (BioGRID) [PMID 33961781].
STRBP interacts with MALAT1 (BioGRID) [PMID 28973437]; MAP1LC3A (IntAct) [PMID 20562859]; MAP4 (BioGRID) [PMID 30217970]; MAST1 (IntAct/BioGRID) [PMID 32707033]; MEAF6 (BioGRID) [PMID 33961781]; MEPCE (BioGRID) [PMID 29845934]; MIR1-1 (BioGRID) [PMID 28431233]; MIR1-2 (BioGRID) [PMID 28431233]; MIR106A (BioGRID) [PMID 28431233]; MIR122 (BioGRID) [PMID 28431233]; MIR128-2 (BioGRID) [PMID 28431233]; MIR138-1 (BioGRID) [PMID 28431233]; MIR141 (BioGRID) [PMID 28431233]; MIR143 (BioGRID) [PMID 28431233]; MIR145 (BioGRID) [PMID 28431233]; MIR155 (BioGRID) [PMID 28431233]; MIR15B (BioGRID) [PMID 28431233]; MIR16-2 (BioGRID) [PMID 28431233]; MIR199A1 (BioGRID) [PMID 28431233]; MIR199A2 (BioGRID) [PMID 28431233]; MIR19A (BioGRID) [PMID 28431233]; MIR200A (BioGRID) [PMID 28431233]; MIR200B (BioGRID) [PMID 28431233]; MIR200C (BioGRID) [PMID 28431233]; MIR214 (BioGRID) [PMID 28431233].
STRBP interacts with MIR221 (BioGRID) [PMID 28431233]; MIR29A (BioGRID) [PMID 28431233]; MIR29B1 (BioGRID) [PMID 28431233]; MIR29B2 (BioGRID) [PMID 28431233]; MIR29C (BioGRID) [PMID 28431233]; MIR31 (BioGRID) [PMID 28431233]; MIR34A (BioGRID) [PMID 28431233]; MIR34B (BioGRID) [PMID 28431233]; MIR34C (BioGRID) [PMID 28431233]; MIR429 (BioGRID) [PMID 28431233]; MIR7-3 (BioGRID) [PMID 28431233]; MIR9-1 (BioGRID) [PMID 28431233]; MIR9-3 (BioGRID) [PMID 28431233]; MIR92A1 (BioGRID) [PMID 28431233]; MIR98 (BioGRID) [PMID 28431233]; MIRLET7A1 (BioGRID) [PMID 28431233]; MIRLET7A2 (BioGRID) [PMID 28431233]; MIRLET7A3 (BioGRID) [PMID 28431233]; MIRLET7C (BioGRID) [PMID 28431233]; MIRLET7E (BioGRID) [PMID 28431233]; MIRLET7F1 (BioGRID) [PMID 28431233]; MIRLET7F2 (BioGRID) [PMID 28431233]; MIRLET7G (BioGRID) [PMID 28431233]; MKRN1 (BioGRID) [PMID 31640799]; MNDA (IntAct/BioGRID) [PMID 25665578].
STRBP interacts with MRPS11 (IntAct/BioGRID) [PMID 28514442]; MRPS15 (IntAct/BioGRID) [PMID 28514442, 33961781]; MRPS17 (BioGRID) [PMID 33961781]; MRPS18B (BioGRID) [PMID 33961781]; MRPS23 (BioGRID) [PMID 33961781]; MRPS25 (BioGRID) [PMID 33961781]; MRPS27 (IntAct/BioGRID) [PMID 28514442, 33961781]; MRPS34 (IntAct/BioGRID) [PMID 28514442, 33961781]; MRPS9 (IntAct/BioGRID) [PMID 28514442, 33961781]; MSI1 (BioGRID) [PMID 33961781]; MYC (BioGRID) [PMID 35013218, 36424410]; MYCN (BioGRID) [PMID 35013218]; NEDD8 (IntAct/BioGRID) [PMID 21145461]; NEIL3 (BioGRID) [PMID 35031058]; NGRN (IntAct/BioGRID) [PMID 28514442, 33961781]; NR3C1 (BioGRID) [PMID 31182584]; NSUN2 (BioGRID) [PMID 35831314]; OASL (IntAct/BioGRID) [PMID 30833792]; OBSL1 (BioGRID) [PMID 24711643]; PABPC5 (BioGRID) [PMID 33961781]; PARP1 (BioGRID) [PMID 35013556]; POLR1G (BioGRID) [PMID 34079125]; PPAN (IntAct/BioGRID) [PMID 28514442]; PRC1 (BioGRID) [PMID 31586073]; PRKRA (IntAct/BioGRID) [PMID 28514442, 32296183, 33961781].
STRBP interacts with PRR3 (BioGRID) [PMID 33961781]; PSME3 (BioGRID) [PMID 26186194]; PUM2 (IntAct/BioGRID) [PMID 28514442, 33961781]; PURG (BioGRID) [PMID 33961781]; PYHIN1 (BioGRID) [PMID 28077445]; RAC1 (BioGRID) [PMID 35271311]; RAD18 (BioGRID) [PMID 31076518]; RAF1 (BioGRID) [PMID 36244648]; RALY (IntAct/BioGRID) [PMID 28514442, 33961781]; RBFOX1 (IntAct/BioGRID) [PMID 26871637]; RBMS2 (BioGRID) [PMID 33961781]; RBPMS (IntAct/BioGRID) [PMID 16189514, 25416956, 26871637, 31515488]; RBPMS2 (IntAct/BioGRID) [PMID 32296183]; RHOA (BioGRID) [PMID 35271311]; RNASE1 (BioGRID) [PMID 33961781]; RNF2 (BioGRID) [PMID 24457600]; ROCK2 (BioGRID) [PMID 35831314]; RPA1 (BioGRID) [PMID 24332808]; RPA2 (BioGRID) [PMID 24332808]; RPA3 (BioGRID) [PMID 24332808]; RPL19 (BioGRID) [PMID 33961781]; RPL31 (BioGRID) [PMID 34079125]; RPS16 (BioGRID) [PMID 33961781]; RPS24 (BioGRID) [PMID 34079125]; RPS3 (BioGRID) [PMID 33961781].
STRBP interacts with RPS6 (BioGRID) [PMID 33961781, 34079125]; RPS6KB2 (BioGRID) [PMID 22939629]; SCARNA22 (BioGRID) [PMID 22751105]; SCRIB (IntAct) [PMID 23853584]; SEC23A (BioGRID) [PMID 35831314]; SIRT7 (BioGRID) [PMID 22586326]; SNRNP40 (BioGRID) [PMID 37689310]; SNRNP70 (IntAct/BioGRID) [PMID 28514442, 29802200]; SQSTM1 (BioGRID) [PMID 33545068]; STAU1 (IntAct/BioGRID) [PMID 32296183, 36232890]; STAU2 (IntAct/BioGRID) [PMID 28514442, 33961781]; TAGLN (IntAct) [PMID 32774160]; TARBP2 (IntAct/BioGRID) [PMID 25416956, 28514442, 31515488, 33961781]; THAP1 (IntAct/BioGRID) [PMID 16189514, 25416956, 31515488, 32296183]; TRIM25 (IntAct) [PMID 23853584]; TRIM28 (BioGRID) [PMID 29955894]; TRIM31 (BioGRID) [PMID 34650049]; TRIM50 (BioGRID) [PMID 28431233]; TRIM67 (BioGRID) [PMID 36215168]; UBE2I (BioGRID) [PMID 34133714]; UCP3 (BioGRID) [PMID 30295819]; UPF1 (IntAct/BioGRID) [PMID 28514442]; UTP23 (BioGRID) [PMID 33961781]; VPS33A (BioGRID) [PMID 29778605]; XRCC6 (BioGRID) [PMID 30585729].
STRBP interacts with XRN2 (BioGRID) [PMID 29395067]; YBX1 (IntAct) [PMID 25497084]; YBX2 (BioGRID) [PMID 33961781]; ZMAT4 (IntAct/BioGRID) [PMID 26871637]; ZNF169 (IntAct/BioGRID) [PMID 28514442]; ZNF346 (IntAct/BioGRID) [PMID 32296183]; ZNF467 (BioGRID) [PMID 33961781]; ZRANB1 (BioGRID) [PMID 35944360].